# PMC11083695__F2

Organism: Homo sapiens
Source: Harmonizome dataset PFOCR Pathway Figure Associations 2024
Set type: pathway
Association: protein-pathway associations extracted from figures in published literature
Measurement: association by literature curation

Reappraisal of the Roles of the Sonic Hedgehog Signaling Pathway in Hepatocellular Carcinoma (Pathway Figure Optical Character Recognition, )

Genes (7):
- CTNNB1 (catenin beta 1)
- GLI1 (GLI family zinc finger 1)
- GLI2 (GLI family zinc finger 2)
- MTOR (mechanistic target of rapamycin kinase)
- PBK (PDZ binding kinase)
- RHO (rhodopsin)
- SMO (smoothened, frizzled class receptor)

Study: PMC11083695
Link: https://pfocr.wikipathways.org/figures/PMC11083695__F2.html
